# 500 genes up-regulated by SARS-CoV-2 in human hiPSC-CMs cells at 24h from GSE150392

Organism: Homo sapiens
Source: Enrichr library COVID-19 Related Gene Sets 2021
Set type: gene sets from coronavirus studies: infection signatures, host interactors and screen hits
Resource: https://maayanlab.cloud/covid19/

Genes (490):
ABL2, ACHE, ACTBL2, ACVR1C, ADAM32, ADARB1, ADCY7, ADGRE5, AEN, AFF4, AGAP6, AGO2, AGTR1, AMIGO2, AMPD2, ANGPTL4, ANKRD33B, ANKS4B, ANXA10, AOC3, APLN, APOL6, ARHGAP26, ARHGEF28, ARID4B,
ARL4C, ARRDC2, ARRDC3, ARSI, ART4, ASPHD2, ASXL1, ATF3, ATL3, ATP10A, BAAT, BAZ1A, BCAR3, BCL3, BCL6, BHLHE40, BHLHE41, BICC1, BIRC3, BMAL1, BMP6, BMPR1B, BNIP5, BOC, BRD2,
BTN3A1, C1QTNF1, C3AR1, C9, CA12, CA9, CABP5, CACTIN, CARD6, CARS1, CASP4, CASS4, CCDC80, CCL2, CCL7, CCNL1, CD14, CD200R1, CD44, CD83, CDC14A, CDCP1, CDH16, CDH6, CDKN2B,
CENPL, CEP95, CFAP43, CFAP45, CFB, CHD1, CHD2, CHD7, CHKA, CHSY1, CIART, CKAP4, CLK1, CLK4, CLMP, CMPK2, CPA4, CPM, CREBRF, CRTC2, CRY1, CSF1, CSF2RB, CSMD2, CSPP1,
CSRNP1, CTH, CXCL1, CXCL2, CXCL3, CXCL8, CXCR1, CYP1B1, DAB2, DBP, DCBLD1, DOK2, DOK5, DRAM1, DTX3L, DUSP1, DUSP4, DUSP6, EGR2, ELF3, ELL, ELOVL3, EMILIN1, EMP1, ENG,
EPHA2, ERO1A, ERRFI1, EVA1A, F2RL1, FAM43A, FAP, FERMT3, FJX1, FLCN, FNDC11, FNIP2, FOS, FOSB, FOSL1, FOXL1, FOXN2, FPR3, GABPB1, GADD45B, GAL3ST1, GALNT12, GALNT15, GBP3, GDF15,
GEM, GFPT2, GNG2, GOLGA7B, GORAB, GPAT3, GPBP1, GPR176, GPR180, GPR87, GRB7, GREM1, GRIP2, GTF2IRD1, H2BC18, H2BC8, HAPLN3, HAS1, HAS2, HELZ2, HES1, HFE, HIVEP1, HIVEP2, HLA-E,
HLF, HOXA5, HR, HRH1, HS3ST3B1, HSPA6, ICAM1, IER5, IFI44, IFI44L, IFIT3, IFNB1, IFRD1, IL11, IL13RA1, IL1A, IL1B, IL1R1, IL27RA, IL33, IL33R, IL6, INA, INHBA, INSYN2B,
INTS6, IP6K3, IPMK, IRAK2, IRF1, IRF7, IRF8, ISG20, ITGA2, ITGA4, ITGA5, JMJD1C, JMJD6, JUN, JUNB, KANSL1, KCNAB1, KCNE4, KCNG1, KCNH7, KCNJ6, KCTD5, KDSR, KLF10, KLF4,
KLF5, KRTAP5-2, L1CAM, LAYN, LDB2, LIF, LIMA1, LINGO2, LINS1, LIPG, LMAN1, LMO2, LOX, LOXL2, LOXL3, LPL, LRP11, LSMEM1, LTA, MAFF, MALL, MAP3K8, MEDAG, MFSD12, MGAT1,
MICB, MLKL, MRC1, MRGPRX2, MVP, MX1, MYC, MYCT1, MYD88, MYO10, MYRFL, NABP1, NAMPT, NBPF10, NBPF14, NBPF19, NBPF26, NCF1, NCLN, NCOA7, NDRG1, NEDD9, NFATC2, NFKB2, NFKBIA,
NFKBID, NFKBIZ, NHS, NPC1L1, NPIPB6, NPIPB9, NPTX2, NR1D1, NR4A1, NR4A2, NR4A3, NR6A1, NRG3, NT5E, NUAK1, NUAK2, NXPE2, OAS1, OAS2, OAS3, OOSP3, OSM, OSMR, OVGP1, P4HA1,
PANX1, PAPPA, PAPSS2, PARP10, PCDH15, PCF11, PCK1, PCSK9, PDCD1LG2, PDE10A, PDE7A, PDK4, PDP2, PDZD2, PER1, PER2, PFKFB4, PHLDA1, PIGA, PIM1, PIM3, PLA2G4A, PLA2G4C, PLAGL1, PLAT,
PLAUR, PLK3, PLOD2, PMAIP1, POFUT2, POSTN, PPM1D, PPP1R10, PPP1R15A, PPP4R2, PRKCD, PRKD2, PRR5L, PTAFR, PTBP1, PTBP3, PTCHD4, PTGER2, PTGES, PTGIS, PTGS2, PTP4A1, PTPN14, PTPRN, PTX3,
PXT1, PYY, RAB27B, RAPGEF2, RARG, RASGRF2, RB1CC1, RBBP6, RECK, REL, RELB, RFLNA, RFX3, RGS4, RLF, RND1, RNMT, RPS6KA1, RSRC2, RUNX1, SACK1G, SAMHD1, SBNO2, SELE, SELPLG,
SERPINB8, SERPINE1, SERTAD4, SGK1, SGK2, SH2B3, SH3RF1, SHMT2, SIX4, SKIL, SLC12A8, SLC16A3, SLC19A2, SLC1A7, SLC20A1, SLC22A3, SLC25A25, SLC2A1, SLC2A10, SLC2A3, SLC2A5, SLC2A9, SLC30A7, SLC35E1, SLC43A3,
SLC5A3, SLC7A5, SLC9A7, SMIM3, SMIM41, SMOX, SNAI1, SNAPC1, SNIP1, SNX16, SOCS3, SOX17, SP100, SP140L, SPDYA, SPEN, SPHK1, SPINT1, SPOCD1, SPOPL, SPRED1, SPRED3, SPRY4, SQSTM1, SRGN,
SRPX2, SSTR1, SSUH2, STARD13, STC1, STC2, STOM, SUCNR1, TAF4B, TAP1, TBC1D15, TECTB, TET3, TFPI, TFPI2, TG, TGFBI, TGIF2-RAB5IF, TGM3, THBD, THY1, TIGD3, TIPE3, TLE1, TLE3,
TLR4, TM4SF1, TMED7-TICAM2, TMEM119, TMEM158, TMEM200A, TMEM255B, TMEM87B, TNC, TNFAIP3, TNFRSF10B, TNFRSF1B, TNFSF4, TOR4A, TOX2, TPBG, TPST1, TRAF1, TRAM2, TRIM14, TRIM22, TRIM38, TRPV2, TTLL8, TXNDC5,
UAP1L1, UBASH3B, UGCG, ULBP2, USPL1, UVRAG, VEGFC, WNK4, ZBTB17, ZBTB2, ZBTB21, ZC3H12A, ZNF143, ZPLD1, ZSWIM4

Study: GSE150392
